Phenotype: abnormal intestinal cholesterol absorption
Species: Mus musculus
Database: Mouse Genome Informatics, Mammalian Phenotype annotations of single-gene genotypes
Description: any anomaly in the ability of the body to take up cholesterol into the blood by absorption from the small intestine
Identifier: MP:0002645
Parent terms: is a abnormal intestinal lipid absorption
Child terms with annotated genes: increased intestinal cholesterol absorption (3); decreased intestinal cholesterol absorption (16)

Genes whose perturbation gives this phenotype (1):
- Npc1l1 (NPC1 like intracellular cholesterol transporter 1): Npc1l1<tm1a(EUCOMM)Hmgu>/Npc1l1<tm1a(EUCOMM)Hmgu> PMID:24336247

Further genes annotated to more specific terms (17):
- Abca1 (ATP-binding cassette, sub-family A member 1)
- Abcb4 (ATP-binding cassette, sub-family B member 4)
- Cckar (cholecystokinin A receptor)
- Cd36 (CD36 molecule)
- Cyp27a1 (cytochrome P450, family 27, subfamily a, polypeptide 1)
- Cyp2a12 (cytochrome P450, family 2, subfamily a, polypeptide 12)
- Cyp2c70 (cytochrome P450, family 2, subfamily c, polypeptide 70)
- Cyp7a1 (cytochrome P450, family 7, subfamily a, polypeptide 1)
- Cyp8b1 (cytochrome P450, family 8, subfamily b, polypeptide 1)
- Hsd3b7 (hydroxy-delta-5-steroid dehydrogenase, 3 beta- and steroid delta-isomerase 7)
- Lima1 (LIM domain and actin binding 1)
- Muc1 (mucin 1, transmembrane)
- Nr0b2 (nuclear receptor subfamily 0, group B, member 2)
- Pnlip (pancreatic lipase)
- Slc10a2 (solute carrier family 10, member 2)
- Soat2 (sterol O-acyltransferase 2)
- Tm6sf2 (transmembrane 6 superfamily member 2)
